Compounds and their targets, DGIdb
Organism: Homo sapiens

PMID27599163-Compound-79: TSPO (TTD)
PMID27599163-Compound-81: TSPO (TTD)
Tricyclic indole compound 10: TSPO (TTD)
Tricyclic indole compound 2: TSPO (TTD)
Tricyclic indole compound 7: TSPO (TTD)
Tricyclic indole compound 8: TSPO (TTD)
Aryl oxyanilide derivative 1: TSPO (TTD)
Benzimidazolone acetamide derivative 2: TSPO (TTD)
Benzodiazepine derivative 1: TSPO (TTD)
Benzothiazepine analog 6: TSPO (TTD)
Bidentate pyrazolopyrimidine acetamide analog 4: TSPO (TTD)
Imidazo[1,2-b]pyridazine acetamide derivative 1: TSPO (TTD)
Imidazo[1,2-b]pyridazine acetamide derivative 2: TSPO (TTD)
Imidazo[1,2-b]pyridazine acetamide derivative 7: TSPO (TTD)
PMID27599163-Compound-75: TSPO (TTD)
Imidazopyridine acetamide analog 2: TSPO (TTD)
Imidazopyridine acetamide analog 3: TSPO (TTD)
Imidazopyridine acetamide analog 6: TSPO (TTD)
Imidazopyridine derivative 1: TSPO (TTD)
Imidazopyridine derivative 2: TSPO (TTD)
Iodophenyl-N-methyl-N-fluoroalkyl-3-isoquinoline carboxamide derivative 1: TSPO (TTD)
PMID27607364-Compound-58: TSPO (TTD)
PMID27607364-Compound-63: TSPO (TTD)
PMID27607364-Compound-64: TSPO (TTD)
Pyrazolopyrimidine acetamide analog 1: TSPO (TTD)
Quinoline carboxamide derivative 6: TSPO (TTD)
Quinoline carboxamide derivative 9: TSPO (TTD)
DEXTOFISOPAM: TSPO (TTD)
DIAZEPINOMICIN: TSPO (TTD, TdgClinicalTrial)
EMAPUNIL: TSPO (agonist; ChEMBL)
ALPIDEM: TSPO (agonist; ChEMBL, TTD)
ONO-2952: TSPO (inhibitor; ChEMBL, TTD)
BAY-1161909: TTK (inhibitor; ChEMBL)
COMPOUND 27F [PMID: 25625617]: TTK (inhibitor; GuideToPharmacology)
COMPOUND 34H [PMID: 27055065]: TTK (inhibitor; GuideToPharmacology)
AZ3146: TTK (inhibitor; GuideToPharmacology)
LUVIXASERTIB: TTK (inhibitor; GuideToPharmacology)
NMS-P715: TTK (inhibitor; GuideToPharmacology); CTNNB1 (JAX-CKB)
MPS1-IN-1: TTK (inhibitor; GuideToPharmacology); CTNNB1 (JAX-CKB)
EMPESERTIB: TTK (inhibitor; GuideToPharmacology); RPS27 (TTD); CTNNB1 (JAX-CKB)
